# mibefradil

Organism: Homo sapiens
Source: Probes & Drugs

Targets (4):
- KCNK2 (potassium two pore domain channel subfamily K member 2): biochemical pActivity 6.3
- CYP3A4 (cytochrome P450 family 3 subfamily A member 4): biochemical pActivity 6.14
- KCNH2 (potassium voltage-gated channel subfamily H member 2): biochemical pActivity 5.84
- CYP2D6 (cytochrome P450 family 2 subfamily D member 6 (gene/pseudogene)): biochemical pActivity 6.14
